# ZNF418 (zinc finger protein 418)

Organism: Homo sapiens
Source: ChEA3 tissue library, pancreas
Content: genes co-expressed with the factor in samples of this tissue

Co-expressed genes (300):
TULP4, ZNF625, ZNF460, FAM169A, BIRC6, ZNF570, ZNF813, ZNF518B, MGA, ZNF525, DOP1A, HAPSTR1, ZNF451, ZSCAN29, ZFAND4, ZDBF2, R3HCC1L, ZNF776, HERC1, LIN7C, RO60, GXYLT1P3, RBM39, ZNF644, ZNF35,
ELF2, ZBTB10, GRM8, ZNF124, SENP6, DYRK1A, ARHGAP5, SDE2, ZMYM2, ZNF468, ZNF134, MAP3K4, ZNF407, ZNF484, ZNF836, RIMBP3C, ZNF483, ZNF761, EML5, UBE3A, ZNF28, ZZZ3, SETX, PPP6R3, ZNF606,
ZNF624, TMEM170B, AGTPBP1, ULK4, ZNF304, LCORL, NBAS, KLHL11, RAB33B, VCPIP1, N4BP2, ZNF112, PALS2, ZNF491, MAN1A2, ZNF136, SNTG2, CEP85L, RUFY3, ANKRD36BP2, ZNF100, SYNE1, MAP2K4, PPP4R2, WNK3,
ADGRV1, ZNF417, TLK2, PDE4D, ZNF268, MAML3, ZBTB1, PTBP2, ZNF254, TRIM23, TMEM65, DMXL1, GDAP2, GXYLT1P4, ZNF845, ZDHHC17, CDKL4, LRRC37A15P, MEIS1, MIB1, ZNF548, FBXW7, SP4, FBXL13, PHTF1,
ZFP30, H4C5, PHACTR2, RLF, USP47, ZNF420, ZNF614, RAB30, SESN3, XRN1, METTL25, ZNF711, RGPD6, SMAD5, BRWD1, ZNF543, SPAST, ZBTB34, HIPK3, ZIK1, RNF152, KLF12, ZBED6, CRHBP, ZNF510,
ZNF441, KDM4C, ZNF329, TET2, EML6, DENND4A, PKIA, MYO9A, HECW2, ZSCAN12, ERCC6L2, PRKAR1A, MMP16, ZNF649, PANK3, DPY19L1P2, AP4E1, MIER3, CAMK2D, ZNF264, ZNF772, GC, CEP97, NUP210L, DENND4C,
ZNF93, LRBA, ZNF805, RBM12B, ZNF555, PCM1, ZNF564, ZNF701, STRN3, STAT4, H2BC4, ZNF516, PHF3, SENP5, USP45, UTY, YOD1, CTD-2245F17.3, KBTBD8, OBI1, MARCHF7, ZNF876P, SENP7, HFM1, VPS13C,
RGPD8, GPBP1, PTK2, FAM76B, NRIP1, THAP9, HELZ, LCOR, RBSN, EAF1, DDX6, ZRANB1, RELL1, ZNF816, CDC42EP3P1, MSANTD4, SSX2IP, ZNF256, MED13, METTL14, TBCEL, NPAS3, MATR3, SOCS4, SMARCA5,
H2BC8, PARGP1, RP11-255H23.2, ACAP2, ZNF808, SLC7A14, RADX, KANSL1L, ZNF627, GPATCH2L, TMPPE, ZNF14, JARID2, TENT5A, DNAH12, RP11-578F21.1, RC3H2, ZNF542P, CDKAL1, FSTL5, ZNF730, ZNF24, BNIP3P10, ADAMTS18, RIT1,
FZD3, SMAD4, USP34, VPS13A, SMU1, ZFX, ITPR1, GCC1, ZNF573, USP25, SP3, RBM44, BRAF, SCN3A, KMT5B, LIN54, STAG1, SOX6, ZNF79, IQUB, RAB12, PLAG1, PIKFYVE, PCDH17, PTPRD,
ZNF652, DPYSL2, STXBP4, RP11-403I13.4, ZNF84, ZNF778, MANBA, GALNT13, ZNF267, FBXO30, ABHD18, ASCC3, PHC3, RC3H1, EXOC8, ZNF160, CNOT6L, ZKSCAN2, KIAA0232, BTAF1, YTHDC2, RANBP2, TET1, WAPL, STX3,
ZNF699, KHDRBS2, EVI5, CAPN7, TBL1XR1, RAP2A, NEK4, TTBK2, USP27X, RMND5A, RP11-1070B7.3, PARG, ZNF586, GLT1D1, DMXL2, CLASP2, BCLAF1, ZBTB37, PAN3, COG3, PSPC1, HECTD2, INPP5F, PPM1A, ICA1L
